Organism: Gallus gallus
Source: Gene Ontology annotations
Aspect: biological process
Further genes annotated only to more specific terms: 417
Evidence codes: IBA biological aspect of ancestor; IEA electronic annotation; IEP expression pattern; IMP mutant phenotype; ISS sequence or structural similarity

Genes annotated directly (4):
- ATOH7 (atonal bHLH transcription factor 7): involved in, IMP PMID:15901663
- LDB1 (LIM domain binding 1): involved in, ISS
- NTRK2 (neurotrophic receptor tyrosine kinase 2): involved in, IEA; ISS
- WNT2B (Wnt family member 2B): involved in, IEP PMID:16854977; IBA

Genes annotated directly: involved in, IBA (68):
A0A1L1RJP8, A0A8V0XY91, A0A8V0YYM3, A0A8V0YYW8, A0A8V1A7R6, ACSL3, ACSL4, ANOS1, EGFR, EN1, EN2, ERBB2, ERBB3, ERBB4, GNOT2, GSX1, HES5B, HESC, ID2, ID3, INSM2, IRX1, IRX2, IRX4, IRX6,
LHX1, LHX2, LHX3, LHX4, LHX5, LHX6, LHX8, LHX9, LMX1A, LMX1B, LOC100857858, LOC100859737, LOC101750514, LOC112532885, NOTO, OTP, P09644, PPP1CC, RTN1, RUNX1, RUNX2, RUNX3, SNPH, SOX1, SOX12,
SOX14, SOX2, SOX21, SOX3, TUBA1A, TUBA4AL, VAX1, WNT11, WNT11B, WNT2, WNT3A, WNT4, WNT5B, WNT6, WNT8A, WNT8B, WNT9A, WNT9B

Genes annotated directly: involved in, IEA (24):
NIF3L1, PRDM12, CEND1, OLIG2, ITM2C, ADNP, SMARCA1, FRK, CTNNB1, LOC107053190, HIPK2, OPHN1, MEF2C, A0A8V0YA73, DLL1, SHH, PCSK9, USH2A, ERCC6, MYO7A, ZIC3, ARX, BAIAP2, PAX6

Genes annotated directly: involved in, IBA; IEA (4):
- SOX11 (SRY-box 11)
- C2H8ORF46 (chromosome 2 open reading frame, human C8orf46)
- WNT7B (Wnt family member 7B)
- ASCL1 (achaete-scute family bHLH transcription factor 1)

GO term: neuron differentiation
The process in which a relatively unspecialized cell acquires specialized features of a neuron.
Identifier: GO:0030182
Parent terms: is a cell differentiation; part of generation of neurons
Child terms with annotated genes: noradrenergic neuron differentiation (5); central nervous system neuron differentiation (65); hair cell differentiation (15); mechanoreceptor differentiation (24); photoreceptor cell differentiation (18); neuron fate commitment (18); neuron development (389); peripheral nervous system neuron differentiation (4); neuroendocrine cell differentiation (5); dopaminergic neuron differentiation (12); GABAergic neuron differentiation (8); glutamatergic neuron differentiation (5)
